dopamine uptake involved in synaptic transmission (GO:0051583)
Mus musculus, miEAA, GO Annotations indirect mature

microRNAs (24):
mmu-miR-3097-5p, mmu-miR-105, mmu-miR-302a-3p, mmu-miR-1b-3p, mmu-miR-5125, mmu-miR-3110-5p, mmu-miR-3087-3p, mmu-miR-324-3p, mmu-miR-3064-5p, mmu-miR-1896, mmu-miR-412-3p, mmu-miR-129-1-3p, mmu-miR-5127, mmu-miR-1983, mmu-miR-302d-3p, mmu-miR-150-5p, mmu-miR-294-3p, mmu-miR-3085-3p, mmu-miR-291a-3p, mmu-miR-3470b, mmu-miR-129-2-3p, mmu-miR-471-3p, mmu-miR-302b-3p, mmu-miR-295-3p
